Organism: Mus musculus
Source: Mouse Genome Informatics, Mammalian Phenotype annotations of single-gene genotypes

Genes whose perturbation gives this phenotype (2):
- Csf1 (colony stimulating factor 1 (macrophage)): Csf1<op>/Csf1<op> PMID:9002639
- Magel2 (MAGE family member L2): Magel2<tm1Stw>/Magel2<+> PMID:19172181

Further genes annotated to more specific terms (10):
Timp1, Bmi1, Gabbr1, Clock, Prl, Nhlh2, Abhd2, Nr2c2, Six6, Gnrh1

Phenotype: abnormal proestrus
any anomaly or aberrant timing of the first phase of the estrous cycle which begins when a new batch of eggs reach maturity within ovarian follicles that are ripe and large; external examination of the female usually shows a bloated vulva with an open vagina
Identifier: MP:0009013
Synonyms: abnormal proestrous; abnormal proestrous phase; abnormal prooestrous
Parent terms: is a abnormal estrous cycle
Child terms with annotated genes: prolonged proestrus (3); short proestrus (7)
